# PRKX (protein kinase cAMP-dependent X-linked catalytic subunit)

Organism: Homo sapiens
Source: KEA3, GTEx.coexp library
Content: genes co-expressed with the kinase across GTEx samples

Co-expressed genes (300):
ABTB3, ACIN1, ADGRF1, ADGRG1, AFAP1L2, AFF1, AGRN, AKAP17A, AKT2, ALS2CL, ANKRD20A8P, AP1M2, AP1S3, APTR, ARAP2, ARHGAP8, ARHGEF35, ARHGEF5, ARID1A, ATF6B, ATP13A4, ATP1A1, ATP8A1, BCL2, BCL2L11,
BMF, BMP7, BMP8A, C16orf89, CALR, CAPG, CDC50B, CDH1, CELSR1, CERS4, CHD2, CLIC3, CLN5, COL23A1, CPAP, CPQ, CRABP1, CROT, CRYGN, CTAGE8, CTNND1, CTSB, CYTH2, DAPK2, DDX31,
DDX56, DEFB131A, DIO1, DIO2, DNAAF4, DOCK5, DRC11, DUOX1, DUOX2, DUOXA1, DYNC2I2, ENTREP1, EPB41L4A, EPOR, EPS8L2, ERMP1, ESRP2, F11R, FAM111A, FHDC1, FLT4, FOXE1, FRMD4B, GFRA2, GGT2P,
GGT3P, GLCCI1, GMEB2, GOLGA8A, GOLGA8M, GOLGA8Q, GRAMD2A, GRK1, GSTP1, GTF3C2, GTPBP2, HDAC1, HHEX, HIRA, HNRNPA3, HNRNPH1, HOOK3, HSD17B4, HSP90B1, ID4, IFT140, IFT25, IL15, INPP5J, IPCEF1,
IRF3, ISM1, ITPR3, ITSN2, IVD, IYD, KATNAL2, KATNIP, KCNC3, KCNJ16, KDM1B, KDM4B, KIF22, KLHL14, KLRG2, KNSTRN, KRT7, KRT7-AS, LCN12, LIG1, LINC00336, LINC00896, LINC01444, LINC01508, LINC01571,
LINC01806, LINC02036, LINC02615, LIPG, LNCNEF, LPCAT2, LRP2, LRP5L, LRP8, LUC7L2, MAL2, MAP3K1, MARVELD2, MBD2, MBD6, MBIP, MCM9, MESD, MHENCR, MIR135A2, MIR3907, MNMIP1, MROH1, MSANTD2, MTCH1,
MUC15, MYO5B, NEAT1, NEK8, NFRKB, NIBAN2, NKX2-1, NKX2-1-AS1, NPC2, NPNT, NUAK2, NUP93, OCLN, OFD1, OR11L1, OR2A1, OR2A20P, OR2A42, OR2A7, OSBPL3, PABPC1L, PAPOLG, PARM1, PARP8, PAX8,
PAX8-AS1, PBX4, PCED1A, PDE8B, PDIA3, PEF1, PGAP3, PIGO, PKHD1L1, PLA2G6, PLA2R1, PLEKHG4B, PLEKHH1, PLVAP, PLXNB1, PPARD, PPIL2, PPP1R13B, PPP6R3, PRDM1, PRDX1, PRKCH, PRPSAP1, PRRG2, PRTG,
PTBP1, PTCSC2, PTMA, PTPN9, RAB11B, RAG2, RASSF4, RBM19, RBM39, RCBTB1, RECQL5, RFFL, RGL3, RHPN1, RIOX2, RMST, RNF144B, RNF213, RPL32P3, SACK1H, SALL1, SALL4, SCAMP4, SCARF1, SCNN1A,
SCUBE3, SEMA3D, SFTA3, SH2D3A, SH3BGRL2, SIPA1L3, SLC12A8, SLC16A11, SLC17A5, SLC25A29, SLC26A4, SLC26A7, SLC4A11, SLC4A5, SLC5A8, SLCO2A1, SLTM, SMIM5, SNX1, SNX22, SNX5, SPG11, SPINT1-AS1, SPRING1, SREK1,
SRSF2, ST3GAL1, STX12, SUCNR1, SYK, TBL1XR1, TCERG1L, TCERG1L-AS1, TFCP2L1, TFF3, TG, TLE6, TMEM123, TMEM147-AS1, TMEM234, TMEM243, TMEM267, TMEM50B, TPMT, TPO, TPTEP1, TRAPPC10, TRIB1, TSHR, TSPAN14,
TSTD1, UBA1, UBXN11, USP49, UST, VEGFA, WDR27, WDR72, WDR86, WFDC8, ZBED2, ZBTB5, ZBTB7C, ZFAND2B, ZFP36L2, ZFP62, ZMIZ1, ZMIZ2, ZNF114, ZNF254, ZNF486, ZNF589, ZNF804B, ZNF90, ZYG11A
